Disease: warfarin sensitivity
Species: Homo sapiens
Database: Rat Genome Database disease ontology annotations
Description: An inherited metabolic disorder that is characterized by a low tolerance for the drug warfarin.
Identifier: DOID:0080666
Synonyms: coumarin sensitivity
Parent terms: is a autosomal dominant disease; is a inherited metabolic disorder
Child terms with annotated genes: X-linked warfarin sensitivity (1)
Evidence codes: EXP inferred from experiment; IAGP association of genotype and phenotype; ISO sequence orthology

Genes annotated directly (5):
- APOB (apolipoprotein B): IAGP from ClinVar PMID:23593297
- APOE (apolipoprotein E): IAGP from ClinVar PMID:10213549
- CYP2C9 (cytochrome P450 family 2 subfamily C member 9): EXP from CTD PMID:27581200; IAGP from ClinVar
- NQO1 (NAD(P)H quinone dehydrogenase 1): EXP from CTD PMID:27581200
- VKORC1 (vitamin K epoxide reductase complex subunit 1): ISO PMID:14765194

Further genes annotated to more specific terms (1):
F9
